plasma
Mus musculus, Alliance of Genome Resources curated wild-type expression

Identifier: EMAPA:35690
Parent terms: part of blood
Child terms with annotated genes: serum (10)
Aspect: anatomical structure

Genes expressed here (7):
- Hgfac (hepatocyte growth factor activator): (TS28, western) PMID:12923239
- Enpp2 (ectonucleotide pyrophosphatase/phosphodiesterase 2): (TS28, western) PMID:16829511
- Apom (apolipoprotein M): (TS28, western) PMID:15102887
- Apoe (apolipoprotein E): (TS28, western) PMID:21518694
- Proz (protein Z, vitamin K-dependent plasma glycoprotein): (TS28, western) PMID:10829076
- Lyve1 (lymphatic vessel endothelial hyaluronan receptor 1): (TS28, RT-PCR) PMID:21705651
- Fstl1 (follistatin-like 1): (TS28, western) PMID:20861081

Further genes annotated to more specific terms (9):
- Ifnar2 (interferon (alpha and beta) receptor 2)
- Adipoq (adiponectin, C1Q and collagen domain containing)
- Ighm (immunoglobulin heavy constant mu)
- Gsn (gelsolin)
- Cp (ceruloplasmin)
- C1ql3 (C1q-like 3)
- Clec3b (C-type lectin domain family 3, member b)
- Jchain (immunoglobulin joining chain)
- C1qtnf9 (C1q and tumor necrosis factor related protein 9)
